# Stem cell:Gastrointestinal Tract

Organism: Homo sapiens
Source: Enrichr library CellMarker Augmented 2021
Set type: marker genes of a cell type
Resource: http://biocc.hrbmu.edu.cn/CellMarker/

Genes (102):
- PIK3C2A (phosphatidylinositol-4-phosphate 3-kinase catalytic subunit type 2 alpha)
- TRIM2 (tripartite motif containing 2)
- TGFB2 (transforming growth factor beta 2)
- TSPAN6 (tetraspanin 6)
- PSD3 (pleckstrin and Sec7 domain containing 3)
- AADAT (aminoadipate aminotransferase)
- ZNF664 (zinc finger protein 664)
- CADPS2 (calcium dependent secretion activator 2)
- ATP1B1 (ATPase Na+/K+ transporting subunit beta 1)
- SLC12A2 (solute carrier family 12 member 2)
- APP (amyloid beta precursor protein)
- ACSL3 (acyl-CoA synthetase long chain family member 3)
- ALCAM (activated leukocyte cell adhesion molecule)
- GOLM1 (golgi membrane protein 1)
- DPY19L4 (dpy-19 like 4)
- MAGI3 (membrane associated guanylate kinase, WW and PDZ domain containing 3)
- MAP4K3 (mitogen-activated protein kinase kinase kinase kinase 3)
- SOCS6 (suppressor of cytokine signaling 6)
- TWF1 (twinfilin actin binding protein 1)
- CMTM4 (CKLF like MARVEL transmembrane domain containing 4)
- KCTD3 (potassium channel tetramerization domain containing 3)
- KIF3B (kinesin family member 3B)
- GAREM1 (GRB2 associated regulator of MAPK1 subtype 1)
- CDC50A (cell division cycle 50 P4-ATPase accessory subunit A)
- RND3 (Rho family GTPase 3)
- DNAH5 (dynein axonemal heavy chain 5)
- ATP2C1 (ATPase secretory pathway Ca2+ transporting 1)
- ADGRA3 (adhesion G protein-coupled receptor A3)
- PLCB4 (phospholipase C beta 4)
- MYO1B (myosin IB)
- SMAD5 (SMAD family member 5)
- GNAI1 (G protein subunit alpha i1)
- SH3D19 (SH3 domain containing 19)
- TMED7 (transmembrane p24 trafficking protein 7)
- ARL6 (ARF like GTPase 6)
- CXADR (CXADR cell adhesion molecule)
- LCA5 (lebercilin LCA5)
- CNN3 (calponin 3)
- SLC44A3 (solute carrier family 44 member 3)
- FAM3C (FAM3 metabolism regulating signaling molecule C)
- ZMYND11 (zinc finger MYND-type containing 11)
- PTPN11 (protein tyrosine phosphatase non-receptor type 11)
- TNFRSF21 (TNF receptor superfamily member 21)
- KIF5B (kinesin family member 5B)
- EPS8 (EGFR pathway substrate 8, signaling adaptor)
- CLDN12 (claudin 12)
- FAM171B (family with sequence similarity 171 member B)
- FRS2 (fibroblast growth factor receptor substrate 2)
- TSPAN12 (tetraspanin 12)
- ZNF214 (zinc finger protein 214)
- FNBP1L (formin binding protein 1 like)
- LRP11 (LDL receptor related protein 11)
- SOX9 (SRY-box transcription factor 9)
- TM9SF3 (transmembrane 9 superfamily member 3)
- SHROOM3 (shroom family member 3)
- KITLG (KIT ligand)
- HSD17B12 (hydroxysteroid 17-beta dehydrogenase 12)
- SCARB2 (scavenger receptor class B member 2)
- FNDC3A (fibronectin type III domain containing 3A)
- BTC (betacellulin)
- FLRT3 (fibronectin leucine rich transmembrane protein 3)
- ARL1 (ARF like GTPase 1)
- CPE (carboxypeptidase E)
- PANK3 (pantothenate kinase 3)
- DNAJC10 (DnaJ heat shock protein family (Hsp40) member C10)
- CANX (calnexin)
- IFT70A (intraflagellar transport 70A)
- ITGAV (integrin subunit alpha V)
- ZBTB41 (zinc finger and BTB domain containing 41)
- ERLEC1 (endoplasmic reticulum lectin 1)
- SNX7 (sorting nexin 7)
- ABCD3 (ATP binding cassette subfamily D member 3)
- PRKAR1A (protein kinase cAMP-dependent type I regulatory subunit alpha)
- IBTK (inhibitor of Bruton tyrosine kinase)
- UBTD2 (ubiquitin domain containing 2)
- TMTC3 (transmembrane O-mannosyltransferase targeting cadherins 3)
- CDS1 (CDP-diacylglycerol synthase 1)
- YAP1 (Yes1 associated transcriptional regulator)
- ARHGAP5 (Rho GTPase activating protein 5)
- SH3RF1 (SH3 domain containing ring finger 1)
- WASL (WASP like actin nucleation promoting factor)
- SPIN1 (spindlin 1)
- MIB1 (MIB E3 ubiquitin protein ligase 1)
- SLC30A9 (solute carrier family 30 member 9)
- DDAH1 (dimethylarginine dimethylaminohydrolase 1)
- PROM1 (prominin 1)
- LGR4 (leucine rich repeat containing G protein-coupled receptor 4)
- LRRC1 (leucine rich repeat containing 1)
- TSPAN3 (tetraspanin 3)
- MATCAP2 (microtubule associated tyrosine carboxypeptidase 2)
- CSNK1A1 (casein kinase 1 alpha 1)
- SCAMP1 (secretory carrier membrane protein 1)
- SCOC (short coiled-coil protein)
- FZD6 (frizzled class receptor 6)
- PFN2 (profilin 2)
- ADGRL2 (adhesion G protein-coupled receptor L2)
- NUDT12 (nudix hydrolase 12)
- CFAP43 (cilia and flagella associated protein 43)
- CTNNB1 (catenin beta 1)
- ARHGAP12 (Rho GTPase activating protein 12)
- BMI1 (BMI1 proto-oncogene, polycomb ring finger)
- NME5 (NME/NM23 family member 5)
